Gene list: Ganglioside GM2 (d18:0/24:0)
Species: Homo sapiens
Database: Harmonizome dataset HMDB Metabolites of Enzymes
Link: http://www.hmdb.ca/metabolites/HMDB11904
Set type: metabolite
Association: protein-metabolite associations by manual literature curation
Measurement: association by literature curation

Genes (44):
- PIGM (phosphatidylinositol glycan anchor biosynthesis class M)
- PIGV (phosphatidylinositol glycan anchor biosynthesis class V)
- PLEKHA8P1 (pleckstrin homology domain containing A8 pseudogene 1)
- GM2A (ganglioside GM2 activator)
- PIGX (phosphatidylinositol glycan anchor biosynthesis class X)
- LBP (lipopolysaccharide binding protein)
- ST3GAL5 (ST3 beta-galactoside alpha-2,3-sialyltransferase 5)
- PIGA (phosphatidylinositol glycan anchor biosynthesis class A)
- PIGW (phosphatidylinositol glycan anchor biosynthesis class W)
- GPAA1 (glycosylphosphatidylinositol anchor attachment 1)
- PIGZ (phosphatidylinositol glycan anchor biosynthesis class Z (Gwada blood group))
- PIGT (phosphatidylinositol glycan anchor biosynthesis class T)
- PIGU (phosphatidylinositol glycan anchor biosynthesis class U)
- CD1C (CD1c molecule)
- GBGT1 (globoside alpha-1,3-N-acetylgalactosaminyltransferase 1 (FORS blood group))
- NEU3 (neuraminidase 3)
- CD1D (CD1d molecule)
- NPC2 (NPC intracellular cholesterol transporter 2)
- GLTP (glycolipid transfer protein)
- B4GALNT1 (beta-1,4-N-acetyl-galactosaminyltransferase 1)
- PIGK (phosphatidylinositol glycan anchor biosynthesis class K)
- CD1A (CD1a molecule)
- PIGB (phosphatidylinositol glycan anchor biosynthesis class B)
- CPTP (ceramide-1-phosphate transfer protein)
- B3GNT5 (UDP-GlcNAc:betaGal beta-1,3-N-acetylglucosaminyltransferase 5)
- PIGC (phosphatidylinositol glycan anchor biosynthesis class C)
- PIGN (phosphatidylinositol glycan anchor biosynthesis class N)
- PLEKHA8 (pleckstrin homology domain containing A8)
- PIGY (phosphatidylinositol glycan anchor biosynthesis class Y)
- CD1B (CD1b molecule)
- PIGL (phosphatidylinositol glycan anchor biosynthesis class L)
- PIGO (phosphatidylinositol glycan anchor biosynthesis class O)
- GLTPD2 (glycolipid transfer protein domain containing 2)
- PIGP (phosphatidylinositol glycan anchor biosynthesis class P)
- PIGH (phosphatidylinositol glycan anchor biosynthesis class H)
- PIGG (phosphatidylinositol glycan anchor biosynthesis class G (EMM blood group))
- B3GALT4 (beta-1,3-galactosyltransferase 4)
- PIGF (phosphatidylinositol glycan anchor biosynthesis class F)
- GBA2 (glucosylceramidase beta 2)
- PIGQ (phosphatidylinositol glycan anchor biosynthesis class Q)
- CD1E (CD1e molecule)
- ST8SIA1 (ST8 alpha-N-acetyl-neuraminide alpha-2,8-sialyltransferase 1)
- PIGS (phosphatidylinositol glycan anchor biosynthesis class S)
- B3GALT5 (beta-1,3-galactosyltransferase 5)
